GO term: glucokinase activity
Species: Drosophila melanogaster
Database: Gene Ontology annotations
Description: Catalysis of the reaction: ATP + D-glucose = ADP + D-glucose-6-phosphate.
Identifier: GO:0004340
Parent terms: is a hexokinase activity
Aspect: molecular function
Evidence codes: IBA biological aspect of ancestor; IDA direct assay; IEA electronic annotation; IMP mutant phenotype; ISS sequence or structural similarity

Genes annotated directly (3):
- Hex-A (Hexokinase A): enables, IMP PMID:17159148; IDA PMID:6768723; IBA; IEA
- Hex-C (Hexokinase C): enables, IDA PMID:6768723; IBA; IEA
- Hex-t2 (Hexokinase testis 2): enables, ISS; IEA
